Phenotype: Abnormal spinocerebellar tract morphology
Species: Homo sapiens
Database: Human Phenotype Ontology gene annotations
Description: An abnormality of the spinocerebellar tracts, a set of axonal fibers originating in the spinal cord and terminating in the ipsilateral cerebellum. The spinocerebellar tract convey information to the cerebellum about limb and joint position (proprioception). They comprise the ventral spinocerebellar tract, the anterior spinocerebellar tract, and the posterior spinocerebellar tract.
Identifier: HP:0003133
Synonyms: Abnormality of the spinocerebellar tracts
Parent terms: is a Abnormal spinal cord morphology
Child terms with annotated genes: Spinocerebellar tract degeneration (10)

Genes with this phenotype in their diseases (4):
- ATXN2 (ataxin 2): Spinocerebellar ataxia type 2 (ORPHA:98756, frequent)
- FXN (frataxin): Friedreich ataxia 2 (OMIM:601992)
- RNASEH1 (ribonuclease H1): Adult-onset chronic progressive external ophthalmoplegia with mitochondrial myopathy (ORPHA:329336, occasional)
- RRM2B (ribonucleotide reductase regulatory TP53 inducible subunit M2B): Adult-onset chronic progressive external ophthalmoplegia with mitochondrial myopathy (ORPHA:329336, occasional)

Further genes annotated to more specific terms (9):
- ATXN3 (ataxin 3)
- PRKAR1B (protein kinase cAMP-dependent type I regulatory subunit beta)
- PLP1 (proteolipid protein 1)
- ATXN1 (ataxin 1)
- MAN2B1 (mannosidase alpha class 2B member 1)
- GCLC (glutamate-cysteine ligase catalytic subunit)
- REPS1 (RALBP1 associated Eps domain containing 1)
- GJB1 (gap junction protein beta 1)
- TDP1 (tyrosyl-DNA phosphodiesterase 1)
